Set: amnion
Species: Homo sapiens
Database: Harmonizome dataset GeneRIF Biological Term Annotations
Description: A thin, tough, membranous sac that encloses the embryo or fetus of a mammal, bird, or reptile. It is filled with a serous fluid in which the embryo is suspended. (BRENDA Tissue and Enzyme Source Ontology, BTO_0000065)
Set type: biological term
Association: gene-biological term associations from literature-supported statements describing functions of genes
Measurement: association by literature curation

Genes (52):
ABCC2, AQP1, AQP3, AQP8, AQP9, ATP6AP2, CBR1, CCL21, COL7A1, CXCL8, CYP3A4, CYP3A7, EGF, EGFR, EP300, F2, FOXO1, GNAS, H6PD, HSD11B1, HSPA5, IL1A, IL1B, KDR, MMP9,
NAMPT, NFKB1, NFKBIA, NFKBIB, NOS2, NOS3, NPPB, NR3C1, OXTR, PGR, PLA2G4A, PRKCA, PTGES, PTGFR, PTGS2, RELA, REN, S100B, SERPINA1, SLIT3, SMPD1, SOCS3, SPHK1, TLR4, TNF,
TTPA, VEGFA
